# arteriolosclerosis

Organism: Rattus norvegicus
Source: Alliance of Genome Resources disease annotations
Evidence codes: IEA electronic annotation

An arteriosclerosis that is characterized by thickening of the wall of the small arteries and arterioles, caused by deposition of hyaline material in the wall or concentric smooth muscle wall hypertrophy, and results in lumen narrowing and tissue ischemia.

Associated genes (1):
- C3 (complement C3): marker via orthology, IEA based on C3 (Hsa)

Identifier: DOID:5162
Synonyms: Arterioloscleroses
Parent terms: is a arteriosclerosis
